Organism: Homo sapiens
Source: Human Protein Atlas

Genes (10):
- KCNE3 (potassium voltage-gated channel subfamily E regulatory subunit 3)
- HCN4 (hyperpolarization activated cyclic nucleotide gated potassium channel 4)
- GPD1L (glycerol-3-phosphate dehydrogenase 1 like)
- SCN1B (sodium voltage-gated channel beta subunit 1)
- CACNB2 (calcium voltage-gated channel auxiliary subunit beta 2)
- CACNA1C (calcium voltage-gated channel subunit alpha1 C)
- SCN3B (sodium voltage-gated channel beta subunit 3)
- SCN5A (sodium voltage-gated channel alpha subunit 5)
- KCND3 (potassium voltage-gated channel subfamily D member 3)
- SCN2B (sodium voltage-gated channel beta subunit 2)

Gene class: Brugada syndrome
